Phenotype: Triphalangeal thumb
Species: Homo sapiens
Database: Human Phenotype Ontology gene annotations
Description: A thumb with three phalanges in a single, proximo-distal axis. Thus, this term applies if the thumb has an accessory phalanx, leading to a digit like appearance of the thumb.
Identifier: HP:0001199
Synonyms: Accessory phalanx of the thumb; Digitalized thumb; Finger-like thumb; Triphalangeal thumbs; Triphalangy of thumb
Parent terms: is a Abnormality of thumb phalanx
Child terms with annotated genes: Bilateral triphalangeal thumbs (3); Opposable triphalangeal thumb (1)

Genes with this phenotype in their diseases (73):
- BRCA2 (BRCA2 DNA repair associated): Fanconi anemia (ORPHA:84, occasional)
- BRCA1 (BRCA1 DNA repair associated): Fanconi anemia (ORPHA:84, occasional)
- FANCM (FA complementation group M): Fanconi anemia (ORPHA:84, occasional)
- RPS17 (ribosomal protein S17): Diamond-Blackfan anemia (ORPHA:124, occasional)
- ERCC4 (ERCC excision repair 4, endonuclease catalytic subunit): Fanconi anemia (ORPHA:84, occasional)
- DACT1 (dishevelled binding antagonist of beta catenin 1): Townes-Brocks syndrome (ORPHA:857, very frequent)
- SF3B4 (splicing factor 3b subunit 4): Nager acrofacial dysostosis (OMIM:154400); Nager syndrome (ORPHA:245, occasional)
- KIF7 (kinesin family member 7): Acrocallosal syndrome (ORPHA:36, frequent)
- RPL15 (ribosomal protein L15): Diamond-Blackfan anemia 12 (OMIM:615550, 1/1); Diamond-Blackfan anemia (ORPHA:124, occasional)
- PIGB (phosphatidylinositol glycan anchor biosynthesis class B): developmental and epileptic encephalopathy, 80 (OMIM:618580, 3/14)
- GLI3 (GLI family zinc finger 3): Acrocallosal syndrome (ORPHA:36, frequent); polydactyly, postaxial, type A1 (OMIM:174200, occasional)
- FGFR2 (fibroblast growth factor receptor 2): Saethre-Chotzen syndrome (ORPHA:794, occasional); LADD syndrome 1 (OMIM:149730, 1/4)
- RPL9 (ribosomal protein L9): Diamond-Blackfan anemia (ORPHA:124, occasional)
- FANCD2 (FA complementation group D2): Fanconi anemia (ORPHA:84, occasional)
- TBC1D24 (TBC1 domain family member 24): DOORS syndrome (ORPHA:79500, occasional); DOORS syndrome (OMIM:220500, 9/29)
- MSX2 (msh homeobox 2): craniosynostosis 2 (OMIM:604757, occasional)
- TP63 (tumor protein p63): split hand-foot malformation 4 (OMIM:605289)
- FANCA (FA complementation group A): Fanconi anemia (ORPHA:84, occasional)
- SHH (sonic hedgehog signaling molecule): Syndactyly type 4 (ORPHA:93405, occasional)
- RPL31 (ribosomal protein L31): Diamond-Blackfan anemia (ORPHA:124, occasional)
- MAD2L2 (mitotic arrest deficient 2 like 2): Fanconi anemia (ORPHA:84, occasional)
- FANCB (FA complementation group B): Fanconi anemia (ORPHA:84, occasional)
- RPS20 (ribosomal protein S20): Diamond-Blackfan anemia (ORPHA:124, occasional)
- RPL35A (ribosomal protein L35a): Diamond-Blackfan anemia (ORPHA:124, occasional)
- RPS27 (ribosomal protein S27): Diamond-Blackfan anemia (ORPHA:124, occasional)
- RPL26 (ribosomal protein L26): Diamond-Blackfan anemia (ORPHA:124, occasional)
- SLX4 (SLX4 structure-specific endonuclease subunit): Fanconi anemia (ORPHA:84, occasional)
- ATP6V1B2 (ATPase H+ transporting V1 subunit B2): DOORS syndrome (ORPHA:79500, occasional); autosomal dominant deafness - onychodystrophy syndrome (OMIM:124480, occasional); Autosomal dominant deafness-onychodystrophy syndrome (ORPHA:79499, frequent)
- TOP2B (DNA topoisomerase II beta): B-cell immunodeficiency, distal limb anomalies, and urogenital malformations (OMIM:609296, 1/1)
- RPS29 (ribosomal protein S29): Diamond-Blackfan anemia (ORPHA:124, occasional)
- LMBR1 (limb development membrane protein 1): Laurin-Sandrow syndrome (ORPHA:2378, very frequent); triphalangeal thumb-polysyndactyly syndrome (OMIM:190605, 11/12); syndactyly type 4 (OMIM:186200); 2 more
- FANCI (FA complementation group I): Fanconi anemia (ORPHA:84, occasional)
- RBMX (RNA binding motif protein X-linked): Severe X-linked intellectual disability, Gustavson type (ORPHA:3078, occasional)
- RPL5 (ribosomal protein L5): Diamond-Blackfan anemia 6 (OMIM:612561, 8/20); Diamond-Blackfan anemia (ORPHA:124, occasional)
- UBE2T (ubiquitin conjugating enzyme E2 T): Fanconi anemia (ORPHA:84, occasional)
- RPS24 (ribosomal protein S24): Diamond-Blackfan anemia (ORPHA:124, occasional)
- RPL35 (ribosomal protein L35): Diamond-Blackfan anemia (ORPHA:124, occasional)
- XRCC2 (X-ray repair cross complementing 2): Fanconi anemia (ORPHA:84, occasional)
- RPL18 (ribosomal protein L18): Diamond-Blackfan anemia (ORPHA:124, occasional)
- RAD51C (RAD51 paralog C): Fanconi anemia (ORPHA:84, occasional)
- FANCG (FA complementation group G): Fanconi anemia (ORPHA:84, occasional)
- RPS19 (ribosomal protein S19): Diamond-Blackfan anemia 1 (OMIM:105650, 2/55); Diamond-Blackfan anemia (ORPHA:124, occasional)
- SALL4 (spalt like transcription factor 4): Duane retraction syndrome (ORPHA:233, occasional); IVIC syndrome (OMIM:147750, 5/26); Duane-radial ray syndrome (OMIM:607323); 2 more
- TBX5 (T-box transcription factor 5): Holt-Oram syndrome (ORPHA:392, frequent); Holt-Oram syndrome (OMIM:142900, 46/186)
- GeneID:105804841: hypoplastic or aplastic tibia with polydactyly (OMIM:188740, 11/13)
- MAFB (MAF bZIP transcription factor B): Duane retraction syndrome (ORPHA:233, occasional)
- FANCC (FA complementation group C): Fanconi anemia (ORPHA:84, occasional)
- RPS26 (ribosomal protein S26): Diamond-Blackfan anemia (ORPHA:124, occasional)
- FGFR3 (fibroblast growth factor receptor 3): Saethre-Chotzen syndrome (ORPHA:794, occasional)
- RPS10 (ribosomal protein S10): Diamond-Blackfan anemia (ORPHA:124, occasional)
- RPS7 (ribosomal protein S7): Diamond-Blackfan anemia (ORPHA:124, occasional)
- BRIP1 (BRCA1 interacting DNA helicase 1): Fanconi anemia (ORPHA:84, occasional)
- RPL11 (ribosomal protein L11): Diamond-Blackfan anemia 7 (OMIM:612562); Diamond-Blackfan anemia (ORPHA:124, occasional)
- FANCE (FA complementation group E): Fanconi anemia (ORPHA:84, occasional)
- HEATR3 (HEAT repeat containing 3): Diamond-Blackfan anemia (ORPHA:124, occasional)
- RPL27 (ribosomal protein L27): Diamond-Blackfan anemia (ORPHA:124, occasional)
- FANCF (FA complementation group F): Fanconi anemia (ORPHA:84, occasional)
- RPS15A (ribosomal protein S15a): Diamond-Blackfan anemia (ORPHA:124, occasional)
- ADA2 (adenosine deaminase 2): Diamond-Blackfan anemia (ORPHA:124, occasional)
- GATA1 (GATA binding protein 1): Diamond-Blackfan anemia (ORPHA:124, occasional)
- RPL8 (ribosomal protein L8): Diamond-Blackfan anemia (ORPHA:124, occasional)
- KCNN3 (potassium calcium-activated channel subfamily N member 3): Zimmermann-Laband syndrome 3 (OMIM:618658, 1/3)
- PALB2 (partner and localizer of BRCA2): Fanconi anemia (ORPHA:84, occasional)
- RAD51 (RAD51 recombinase): Fanconi anemia (ORPHA:84, occasional)
- FAAP100 (FA core complex associated protein 100): Fanconi anemia (ORPHA:84, occasional)
- RFWD3 (ring finger and WD repeat domain 3): Fanconi anemia (ORPHA:84, occasional)
- RPS28 (ribosomal protein S28): Diamond-Blackfan anemia (ORPHA:124, occasional)
- TSR2 (TSR2 ribosome maturation factor): Diamond-Blackfan anemia (ORPHA:124, occasional)
- FANCL (FA complementation group L): Fanconi anemia (ORPHA:84, occasional)
- TWIST1 (twist family bHLH transcription factor 1): Saethre-Chotzen syndrome (ORPHA:794, occasional)
- DLX5 (distal-less homeobox 5): split hand-foot malformation 1 (OMIM:183600)
- CHN1 (chimerin 1): Duane retraction syndrome (ORPHA:233, occasional)
- SALL1 (spalt like transcription factor 1): Townes-Brocks syndrome 1 (OMIM:107480, 9/21); Townes-Brocks syndrome (ORPHA:857, very frequent)

Further genes annotated to more specific terms (1):
- PIGF (phosphatidylinositol glycan anchor biosynthesis class F)
